Organism: Homo sapiens
Source: miEAA, miRPathDB WikiPathways mature

microRNAs (10):
- hsa-miR-885-5p
- hsa-miR-605-5p
- hsa-miR-196a-5p
- hsa-miR-3670
- hsa-miR-188-5p
- hsa-miR-215-5p
- hsa-miR-149-5p
- hsa-miR-450b-3p
- hsa-miR-4713-3p
- hsa-miR-193b-3p

microRNA set: Regulation of sister chromatid separation at the metaphase-anaphase transition
